# Kit

Organism: Mus musculus
Source: miEAA, miRTarBase mature

microRNAs (4):
- mmu-miR-221-3p
- mmu-miR-149-5p
- mmu-miR-222-3p
- mmu-miR-193b-3p
